Organism: Homo sapiens
Source: Comparative Toxicogenomics Database

Marker or mechanism genes (6):
- COL11A2 (collagen type XI alpha 2 chain): PMID 11668593
- EDN1 (endothelin 1): PMID 20707411
- GATA2 (GATA binding protein 2): PMID 20707411
- COL2A1 (collagen type II alpha 1 chain): PMID 27028940
- FGF14 (fibroblast growth factor 14): PMID 11241832
- NPPC (natriuretic peptide C): PMID 17676597

Therapeutic target genes (1):
- METTL3 (methyltransferase 3, N6-adenosine-methyltransferase complex catalytic subunit): PMID 40919662

Disease: Cartilage Diseases
Identifier: MESH:D002357
